GO term: formate dehydrogenase complex
Species: Pseudomonas aeruginosa PAO1
Database: Gene Ontology annotations
Description: An enzyme complex that catalyzes the dehydrogenation of formate to produce carbon dioxide (CO2).
Identifier: GO:0009326
Parent terms: is a oxidoreductase complex
Aspect: cellular component
Evidence codes: IBA biological aspect of ancestor; IEA electronic annotation

Genes annotated directly (3):
- fdnG (formate dehydrogenase-O major subunit): part of, IBA; IEA
- fdnH (nitrate-inducible formate dehydrogenase subunit beta): part of, IBA
- fdnI (nitrate-inducible formate dehydrogenase subunit gamma): part of, IEA; IBA
